microRNA set: RRP36
Species: Homo sapiens
Database: miEAA, miRTarBase mature

microRNAs (106):
hsa-miR-4769-5p, hsa-miR-5001-3p, hsa-miR-122-5p, hsa-miR-6778-3p, hsa-miR-3194-3p, hsa-miR-3199, hsa-miR-4763-5p, hsa-miR-1234-3p, hsa-miR-3622a-5p, hsa-miR-365b-5p, hsa-miR-7151-3p, hsa-miR-4796-3p, hsa-miR-103b, hsa-miR-8062, hsa-miR-5193, hsa-miR-4768-5p, hsa-miR-483-5p, hsa-miR-4701-5p, hsa-miR-588, hsa-miR-4753-3p, hsa-miR-6796-3p, hsa-miR-6747-3p, hsa-miR-6501-5p, hsa-miR-26a-5p, hsa-miR-7107-5p,
hsa-miR-6791-3p, hsa-miR-3135b, hsa-miR-365a-5p, hsa-miR-186-3p, hsa-miR-744-3p, hsa-miR-6769b-5p, hsa-miR-6758-3p, hsa-miR-6513-3p, hsa-miR-6829-3p, hsa-miR-6833-3p, hsa-miR-6767-3p, hsa-miR-1303, hsa-miR-6869-5p, hsa-miR-4654, hsa-miR-6499-3p, hsa-miR-544b, hsa-miR-6840-3p, hsa-miR-4474-5p, hsa-miR-193b-5p, hsa-miR-4528, hsa-miR-452-3p, hsa-miR-3157-5p, hsa-miR-4781-3p, hsa-miR-130b-5p, hsa-miR-6722-5p,
hsa-miR-6769a-5p, hsa-miR-4435, hsa-miR-1304-3p, hsa-miR-92a-2-5p, hsa-miR-6764-5p, hsa-miR-4524b-3p, hsa-miR-3937, hsa-miR-150-5p, hsa-miR-1-3p, hsa-miR-26b-5p, hsa-miR-2276-3p, hsa-miR-5196-3p, hsa-miR-4279, hsa-miR-6741-3p, hsa-miR-504-3p, hsa-miR-1976, hsa-miR-6727-3p, hsa-miR-654-5p, hsa-miR-30a-5p, hsa-miR-541-3p, hsa-miR-500b-3p, hsa-miR-3652, hsa-miR-6809-3p, hsa-miR-6890-3p, hsa-miR-8086,
hsa-miR-4438, hsa-miR-4269, hsa-miR-660-3p, hsa-miR-1206, hsa-miR-4423-5p, hsa-miR-4465, hsa-miR-4430, hsa-miR-8052, hsa-miR-16-5p, hsa-miR-5693, hsa-miR-4284, hsa-miR-4726-3p, hsa-miR-3187-3p, hsa-miR-520h, hsa-miR-411-5p, hsa-miR-4715-3p, hsa-miR-1227-3p, hsa-miR-4638-5p, hsa-miR-520g-3p, hsa-miR-197-3p, hsa-miR-6832-5p, hsa-miR-1915-3p, hsa-miR-143-5p, hsa-miR-4755-3p, hsa-miR-6715b-5p,
hsa-miR-4324, hsa-miR-5698, hsa-miR-6836-3p, hsa-miR-1297, hsa-miR-1200, hsa-miR-4722-3p
